# positive regulation of erythrocyte differentiation (GO:0045648)

Organism: Homo sapiens
Source: miEAA, GO Annotations mature

microRNAs (3):
- hsa-miR-222-3p
- hsa-miR-221-3p
- hsa-miR-486-3p
